Organism: Sus scrofa
Source: Gene Ontology annotations
Aspect: biological process
Evidence codes: IEA electronic annotation

Genes annotated directly (3):
- LHX1 (LIM homeobox 1): involved in, IEA
- HES5 (hes family bHLH transcription factor 5): involved in, IEA
- HES1 (hes family bHLH transcription factor 1): involved in, IEA

Further genes annotated to more specific terms (1):
WT1

GO term: S-shaped body morphogenesis
The process in which the S-shaped body is generated and organized. The S-shaped body is the successor of the comma-shaped body that contributes to the morphogenesis of the nephron.
Identifier: GO:0072050
Parent terms: is a anatomical structure morphogenesis; part of nephron morphogenesis
Child terms with annotated genes: metanephric S-shaped body morphogenesis (2)
